Organism: Homo sapiens
Source: Harmonizome dataset GeneSigDB Published Gene Signatures
Set type: PubMedID
Association: gene-PubMedID associations by PubMedID of publication reporting gene signature
Measurement: association by data aggregation

Genes (355):
ABCA8 ACKR1 ACOT7 ACTL6A ADH1B ADRA2A ADRM1 AK5 ALYREF ANLN APOBEC3B AQP1 ARL6IP1 ASF1B ASPM ATAD2 AURKA AURKB BIRC5 BLM BOP1 BORA BUB1 BUB1B BYSL
C7 CABLES2 CALCOCO1 CAV1 CBX7 CCDC167 CCNA2 CCNB1 CCNB2 CCNE1 CCNE2 CCT5 CCT6A CD302 CD34 CDC20 CDC25A CDC25B CDC25C CDC45 CDC6 CDC7 CDCA3 CDCA5 CDCA8
CDK1 CDKN3 CDT1 CENPA CENPE CENPF CENPK CENPM CENPN CENPU CENPW CEP55 CFAP69 CHAF1B CHEK1 CKAP2 CKAP5 CKS1B CKS2 CMC2 CNIH4 COL14A1 COX5A CRIM1 CRY2
CSE1L CSTF1 CTPS1 CTSV CXCL12 CYBRD1 CYRIB DBF4 DCAF13 DCN DDX39A DEPDC1 DEPDC1B DERL1 DIAPH3 DIXDC1 DLGAP5 DNAJC9 DNMT1 DNMT3B DONSON DPM1 DPT DSCC1 DSN1
DST DTL DTYMK E2F1 E2F8 EBP ECM2 ECT2 ELOC ENY2 ERCC6L ESPL1 ESRP1 EXO1 EZH2 FANCA FANCG FANCI FBLN1 FBXO5 FCER1A FEN1 FIRRM FLRT2 FMOD
FOXM1 FRY FRZB FXYD1 GEM GGH GINS2 GMNN GMPS GNG11 GPSM2 GTPBP4 GTSE1 H2AX H2AZ1 H2AZ2 HDGF HELLS HJURP HMGA1 HMGB2 HMGB3 HMMR HNRNPA2B1 HNRNPAB
HPRT1 HTRA1 IGF1 IQGAP3 ITGA7 JAM2 JPT1 KIF11 KIF14 KIF15 KIF18A KIF20A KIF23 KIF2C KIF4A KIFC1 KNL1 KNSTRN KNTC1 KPNA2 LAGE3 LAMA2 LAMB2 LAPTM4B LDB2
LHFPL6 LIG1 LMNB1 LMNB2 LPAR6 LRP8 LRR1 LRRC17 MAD2L1 MCM10 MCM2 MCM3 MCM4 MCM6 MELK MFAP4 MIS18A MKI67 MND1 MRGBP MRPL13 MRPS17 MTDH MTERF3 MTFR1
MTFR2 MTHFD2 MYBL2 MYH11 NCAPG NCAPG2 NCAPH NDC80 NEK2 NELFCD NEMP1 NOL11 NOP16 NOP2 NOP56 NTN4 NTRK2 NUDT1 NUF2 NUP155 NUP205 NUSAP1 OGN OIP5 OMD
ORC6 OSBPL2 PAICS PARPBP PBK PCLAF PCNA PDGFD PDGFRL PDSS1 PDZRN3 PFDN4 PIF1 PIMREG PKMYT1 PLK1 PLK4 PLPP3 PLSCR4 PNPT1 POC1A POLA2 POLE2 POLQ POP7
PRC1 PRELID3B PRIM1 PROS1 PSMA6 PSMA7 PSMB2 PSMD12 PSMD14 PSMD2 PSRC1 PTDSS1 PTTG1 PUF60 RAB22A RAB5IF RACGAP1 RAD51 RAD51AP1 RAD54B RAD54L RAE1 RAI2 RBM38 RBMS3
RECK RECQL4 RFC4 RGS5 RMI2 RNASE4 RNASEH2A RNFT2 RRM2 RUMY1 RUNX1T1 SAC3D1 SACK1D SETBP1 SFRP4 SH3D19 SHCBP1 SKA3 SLBP SLC7A5 SLIT2 SMC4 SMOC2 SMS SNRPA1
SNRPC SNRPD1 SNRPF SNRPG SPAG5 SPARCL1 SPC24 SPC25 SPRY1 SQLE SRPK1 SS18L1 STIL STMN1 STRA13 TACC3 TAF4 TBC1D31 TBC1D7 TCF4 TGFB3 TGFBR2 TICRR TIMCC TIMELESS
TK1 TMEM97 TNS2 TOMM40 TOP2A TOPBP1 TPI1 TPX2 TRIP13 TROAP TTK TUBA1B TUBG1 TYMS UBE2C UBE2S UBE2T UBE2V2 UCK2 UHRF1 UNG VRK1 WDHD1 XPO1 XPOT
YTHDF1 ZBTB16 ZBTB20 ZCCHC24 ZWINT

Gene set: 18662380-S3-AURKA
Study: PMID:18662380
Link: http://genesigdb.org/genesigdb/signaturedetail.jsp?signatureId=18662380-S3-AURKA
